Organism: Homo sapiens
Source: Enrichr library Elsevier Pathway Collection
Set type: genes taking part in a curated pathway
Resource: http://www.transgene.ru/disease-pathways/

Genes (17):
FOS, GRB2, IL1B, JAK2, JUN, LEP, LEPR, MAP2K1, MAP2K2, MAPK1, MAPK3, MYC, PTPN11, RAF1, SOS1, STAT3, TNF

Set: Leptin Role in Endometriosis
